Ras protein signal transduction (GO:0007265)
Caenorhabditis elegans, WormEnrichr library GO Biological Process GeneRIF

Set type: genes linked to the term through PubMed papers that mention both

Genes (58):
- bet-1 (Bromodomain-containing protein bet-1)
- catp-1 (Cation-transporting P-type ATPase N-terminal domain-containing protein)
- ced-10 (Ras-related protein ced-10)
- ceh-20 (Homeobox protein ceh-20)
- cep-1 (Transcription factor cep-1)
- cgr-1 (CRAL-TRIO domain-containing protein)
- cnk-1 (Connector enhancer of kinase suppressor of ras)
- cwn-1 (Protein Wnt-1)
- daf-16 (Forkhead box protein O)
- daf-18 (Phosphatidylinositol 3,4,5-trisphosphate 3-phosphatase and dual-specificity protein phosphatase daf-18)
- daf-2 (Insulin-like receptor subunit beta;Protein kinase domain-containing protein;receptor protein-tyrosine kinase)
- drn-1 (GTP-binding protein drn-1)
- eaf-1 (Ell-associated factor Eaf)
- egl-1 (Programmed cell death activator egl-1)
- egl-30 (Guanine nucleotide-binding protein subunit alpha)
- eor-1 (C2H2-type domain-containing protein;Zinc finger protein)
- eor-2 (EOR-2)
- eps-8 (SAM domain-containing protein;SH3 domain-containing protein)
- fbf-1 (Fem-3 mRNA-binding factor 1)
- fbf-2 (Fem-3 mRNA-binding factor 2)
- goa-1 (Guanine nucleotide-binding protein G(o) subunit alpha)
- gpc-1 (Guanine nucleotide-binding protein subunit gamma)
- hif-1 (Hypoxia-inducible factor 1;PAS domain-containing protein)
- ksr-1 (Kinase suppressor of Ras A)
- larp-1 (La-related protein 1)
- let-23 (Receptor tyrosine-protein kinase let-23;receptor protein-tyrosine kinase)
- let-60 (Ras protein let-60)
- let-7 (ncRNA)
- lin-1 (ETS domain-containing protein)
- lin-12 (lin-12/Notch intracellular domain)
- lin-14 (Protein lin-14)
- lin-15A (Protein lin-15A)
- lin-3 (EGF-like domain-containing protein;Protein lin-3)
- lin-35 (Retinoblastoma-like protein homolog lin-35)
- lin-39 (Homeobox protein lin-39)
- lin-41 (Protein lin-41)
- lin-45 (Raf homolog serine/threonine-protein kinase)
- lin-53 (putative histone-binding protein lin-53)
- lin-56 (Protein lin-56)
- lpr-1 (Lipocalin domain-containing protein;Lipocln_cytosolic_FA-bd_dom domain-containing protein)
- mls-2 (Homeobox protein mls-2)
- mpk-1 (Mitogen-activated protein kinase mpk-1)
- ndk-1 (Nucleoside diphosphate kinase)
- puf-8 (PUM-HD domain-containing protein)
- rab-7 (Ras-related protein Rab-7a)
- rheb-1 (GTP-binding protein Rheb homolog 1)
- rin-1 (Protein kinase domain-containing protein;Protein sprint;Rab-GAP TBC domain-containing protein;SH2 domain-containing protein;TLDc domain-containing protein;VPS9 domain-containing protein)
- riok-1 (Serine/threonine-protein kinase RIO1)
- rom-1 (Rhomboid-related protein 1)
- smo-1 (Small ubiquitin-related modifier)
- soc-1 (Multisubstrate adapter protein soc-1)
- sos-1 (Son of sevenless homolog)
- sur-2 (Mediator of RNA polymerase II transcription subunit 23)
- tra-1 (Sex-determining transformer protein 1)
- unc-14 (RUN domain-containing protein)
- unc-5 (Netrin receptor unc-5)
- unc-51 (Serine/threonine-protein kinase unc-51)
- vab-23 (C4H2-type domain-containing protein)
